# DNA endoreduplication

Organism: Arabidopsis thaliana
Source: Gene Ontology annotations
Aspect: biological process
Evidence codes: IBA biological aspect of ancestor; IDA direct assay; IEA electronic annotation; IMP mutant phenotype; NAS non-traceable author statement; TAS traceable author statement

Regulated re-replication of DNA within a single cell cycle, resulting in an increased cell ploidy. An example of this process occurs in the synthesis of Drosophila salivary gland cell polytene chromosomes.

Genes annotated directly (21):
- CYCD5;1 (cyclin d5;1): acts upstream of or within, IMP PMID:22392991
- DEL1 (DP-E2F-like 1): acts upstream of or within, IMP PMID:15649366
- BIN4 (double-stranded DNA binding protein): acts upstream of or within, IMP PMID:18055605 | involved in, IEA; IBA
- CDC2 (cell division control 2): acts upstream of or within, IMP PMID:15863515
- SIM (cyclin-dependent protein kinase inhibitor): acts upstream of or within, IMP PMID:10952891
- RHL2 (Spo11/DNA topoisomerase VI, subunit A protein): involved in, NAS PMID:17018031
- CKS1 (cyclin-dependent kinase-subunit 1): acts upstream of or within, IDA PMID:10093894
- UVI4 (uv-b-insensitive 4): acts upstream of or within, IMP PMID:10224275; IMP PMID:16623893
- CYCA2;3 (CYCLIN A2;3): acts upstream of or within, IMP PMID:16415207
- TOP6B (topoisomerase 6 subunit B): acts upstream of or within, IMP PMID:12401176 | involved in, NAS PMID:17018031
- KRP2 (KIP-related protein 2): acts upstream of or within, IMP PMID:15863515
- KAK (HECT ubiquitin protein ligase family protein KAK): acts upstream of or within, IMP PMID:10224275
- ILP1: acts upstream of or within, IMP PMID:17012601
- TCP15 (TCP family transcription factor): acts upstream of or within, IMP PMID:21992944
- FZR2 (FIZZY-related 2): acts upstream of or within, IMP PMID:19074624
- CDKB1;1 (cyclin-dependent kinase B1;1): acts upstream of or within, TAS PMID:15863515
- CDC6 (cell division control 6): involved in, TAS PMID:11752380
- CYCA2;1 (cyclin a2;1): acts upstream of or within, IMP PMID:17012601
- ATE2F2 (winged-helix DNA-binding transcription factor family protein): acts upstream of or within, IMP PMID:16920782
- RHL1 (root hair initiation protein root hairless 1 (RHL1)): acts upstream of or within, IMP PMID:16339310 | involved in, IEA; IBA
- DPB (Transcription factor DP): acts upstream of or within, IMP PMID:16920782

Shown not to apply (1):
- CKS1 : involved in, IMP PMID:11319029

Complexes and other annotated entities (1):
- SPO11 DNA endo-reduplication complex: involved in, NAS PMID:17018031

Identifier: GO:0042023
Synonyms: DNA endoreplication; DNA re-duplication
Parent terms: is a cell cycle DNA replication
